# WAY-300599

Organism: Homo sapiens
Source: Probes & Drugs

Targets (22):
- MAPK1 (mitogen-activated protein kinase 1): biochemical pActivity 4.6
- ALOX12 (arachidonate 12-lipoxygenase, 12S type): biochemical pActivity 4.85
- LEF: biochemical pActivity 5.2
- DNAB: biochemical pActivity 4.49
- HSD17B10 (hydroxysteroid 17-beta dehydrogenase 10): biochemical pActivity 5.05
- MAPT (microtubule associated protein tau): biochemical pActivity 4.72
- PHKA2 (phosphorylase kinase regulatory subunit alpha 2): biochemical pActivity 5.15
- KMT2A (lysine methyltransferase 2A): biochemical pActivity 4.7
- TIMM10 (translocase of inner mitochondrial membrane 10): biochemical pActivity 4.92
- RORC (RAR related orphan receptor C): biochemical pActivity 4.55
- MEN1 (menin 1): biochemical pActivity 4.7
- HPGD (15-hydroxyprostaglandin dehydrogenase): biochemical pActivity 5.9
- ALDH1A1 (aldehyde dehydrogenase 1 family member A1): biochemical pActivity 4.4
- FBXO3 (F-box protein 3): biochemical pActivity 4.7
- KDM4E (lysine demethylase 4E): biochemical pActivity 4.65
- TIMM23 (translocase of inner mitochondrial membrane 23): biochemical pActivity 4.77
- RAD51 (RAD51 recombinase): biochemical pActivity 5.58
- GAA (alpha glucosidase): biochemical pActivity 4.6
- MCL1 (MCL1 apoptosis regulator, BCL2 family member): biochemical pActivity 6.03
- FTL (ferritin light chain): biochemical pActivity 4.3
- FFP: biochemical pActivity 4.25
- ALOX15 (arachidonate 15-lipoxygenase): biochemical pActivity 5.1
